endodermal cell differentiation
Homo sapiens, Harmonizome dataset GO Biological Process Annotations 2015

The process in which a relatively unspecialized cell acquires the specialized features of an endoderm cell, a cell of the inner of the three germ layers of the embryo. (Gene Ontology, GO_0035987)

Link: http://amigo.geneontology.org/amigo/term/GO:0035987
Set type: biological process

Genes (27):
COL11A1 COL12A1 COL4A2 COL6A1 COL7A1 COL8A1 FN1 HMGA2 HSBP1 INHBA ITGA4 ITGA5 ITGA7 ITGAV ITGB2 ITGB5 LAMA3 LAMB1 LAMB3 MIXL1 MMP14 MMP15 MMP2 MMP8 MMP9
NODAL VTN
